Set: PMC10527326__F2
Species: Homo sapiens
Database: Harmonizome dataset PFOCR Pathway Figure Associations 2024
Description: The Biomarkers, Molecular Targets and Mechanisms of Non-Alcoholic Steatohepatitis-Driven Hepatocarcinogenesis (Pathway Figure Optical Character Recognition, )
Study: PMC10527326
Link: https://pfocr.wikipathways.org/figures/PMC10527326__F2.html
Set type: pathway
Association: protein-pathway associations extracted from figures in published literature
Measurement: association by literature curation

Genes (8):
KEAP1 CAT CNPY2 IRS1 GAMT STING1 CTNNB1 NRIP1
